Organism: Rattus norvegicus
Source: Alliance of Genome Resources disease annotations
Evidence codes: IEA electronic annotation

Associated genes (1):
- Prkcg (protein kinase C, gamma): implicated via orthology, IEA based on PRKCG (Hsa), Prkcg (Mmu)

Disease: spinocerebellar ataxia 14
An autosomal dominant cerebellar ataxia that is characterized by progressive ataxia, dysarthria and dysphagia, has material basis in mutation in the PRKCG gene.
Identifier: DOID:0050964
Synonyms: PRKCG-related condition; PRKCG-RELATED DISORDERS; SCA14; spinocerebellar ataxia type 14
Parent terms: is a autosomal dominant cerebellar ataxia
